MBL2 (mannose binding lectin 2) (part 1 of 6)
Homo sapiens, GTRD 20.06

Method: at least one ChIP-seq meta-cluster of the factor in the promoter, -1000 to +100 bp from the transcription start site

Bound genes (19444):
ENSG00000244300 RASGRP3 KCNA5 BIN3 AL357314.1 MTFMT ENSG00000225981 MRPL27 SENP6 ZNF687 EP400 AL359182.1 SLC26A6 ZIC3 KLRG1 FBF1 RC3H2 TBC1D22B NUP98 ENSG00000237601 ENSG00000233352 NDUFA10 AL590302.1 PSMB3 ZNF77
MTNR1A VWC2L PNKP FAM120A AC244453.2 EHD4-AS1 SNORD116-8 AC015813.1 ARX FBXW7 HPSE2 EPIC1 ZNF74 FBXO3 TRMT5 SHMT2 SMOC1 EIF1AD RAB4A CACNA1H AC124067.4 NABP1 LOH12CR2 SCN5A MSTO1
WDR41 KCTD11 DENND5A DMRT1 PPARGC1B CCDC137 ENSG00000282682 CAPN7 ENSG00000268858 SMC1A UBXN2A ENSG00000260430 MIR193B ENSG00000230337 ARHGEF2 PLEKHM1 LLGL2 CD37 TMEM74B PDXDC1 KTI12 ZWINT CCDC144CP ENSG00000272508 MT-CYB
ENSG00000275839 CIRSR SPNS1 FIGNL2-DT SNRPD2 TARS1 STRAP IFRD2 RPL7A HCFC1 C19orf12 RTN4RL1 AC105137.2 COIL CDK9 CD300LD-AS1 HGS DMKN ENSG00000280229 SPTLC1P1 RHOJ NRROS TAF12 LINC01117 CCDC82
ENSG00000218698 ELAPOR1 ELK3 PFKM ENSG00000227313 OLIG1 ENSG00000250666 AL157904.1 ENSG00000257718 SNX16 CRIPT ZKSCAN8 MTIF2 CHIC2 CLXN TAF1C INTS10 BTK TMPO TMED2 ZFP14 H2BC26 GTF2B PITX1 PGD
KIFBP SYT7 TRIM59-IFT80 RNA5SP293 AL807752.2 LYSMD1 FSAF1 LITAF NPY1R SNORD95 INAFM1 ENSG00000166272 R3HDM1 OR51F4P AL160286.3 ENSG00000272524 WASHC2A ENSG00000271857 RNU4-2 TMEM105 LOC729732 NCKIPSD EIF3G AC023906.3 AC012358.3
AC009478.1 ILF3 INF2 LINC01431 ATP2B1 ENSG00000259217 THYN1 TFDP2 FBXO34 ACTN1-DT SLC22A16 CEP20 RBM26-AS1 BBIP1 CACNG8 CYB5D1 CALD1 TFPT ST6GALNAC5 AOX1 ENSG00000267827 BAMBI DYNLT2 BAZ1B LRRC27
SHKBP1 ITGA6 AC243965.2 ZNF8-DT CRAT ENSG00000268784 EOMES FAM241B RPS12P13 GPR85 AP005328.1 ZNF431 GORAB H2AC13 NAT9 ENSG00000258653 ANGPT1 KRT89P AC092112.1 MT-ND5 AASS HYI ASAH2B NUP210 SOS2
MIR1302-4 PXDN OXA1L-DT MAN2A1 PSTK PRKCD CLTCL1 LOC100507250 ENSG00000269388 LTBP1 CIT TLCD5 PJA2 LOC124901355 GCFC2 STEEP1 SPATA7 LINC00869 SYNDIG1 KDELR1 ENSG00000275693 AP003419.3 SEPTIN7 GLB1L DCAF16
LOC124900425 CFAP91 OTUD5 ENSG00000259466 AP2A2 UNC5C POLD1 MGAT3 HLCS-AS1 EMID1 RECQL AL049594.1 TXNL4A THUMPD2 KMT5C TMEM120A FKBPL EIF3M DCTN5 TTC7B-AS2 STARD13 ENSG00000256343 ELOVL1 ZBED5 POLR2M
FRMD6 DELEC1 AL158211.3 CISH ENSG00000254481 ENSG00000249216 GALNT7 ZFP82 PFDN4 GPAA1 TAB3P1 XPOT MATN3 ST13 FRMD4B SPMAP2L TMEM151A ECI2 DEGS2 ZNF542P OXCT2P1 TACSTD2 MTND3P2 SAMD4A MTSS1
DGCR8 DOHH MELK SPATA20 ENSG00000215492 BARHL1 SMYD4 TMPRSS3 UBLCP1 ACVR1 HMGA1 AC090409.1 ATXN3 CCDC13 RAB40B ENSG00000064489 CTNNB1 ARRB1 RSRC1 SCN3B OSBPL5 GPN1 BARHL2 ZCCHC7 ATP8B1-AS1
HOTAIRM1 CTR9 PMS2P3 ZC3HAV1L ENSG00000254607 MLXIPL ZNF814 PRDM10-DT CZIB-DT EPB41L5 YIPF1 EFNB2 LGALS3BP POR QPCTL OSER1 NR6A1 GOSR2 PLRG1 ZNF737 MTCO3P12 SEPTIN12 NINJ2-AS1 ENSG00000253086 GPR6
AL022328.1 SUGCT-AS1 ARHGEF28 ARRDC1-AS1 TMEM87A LYPLA2 DPY19L1 ZFAND5 MIR34AHG AL135786.2 TMX1 TRIM52 ENSG00000255513 MPP1 ENSG00000203321 LINGO1-AS2 LINC01134 MPZL2 SPATA4 STK38 CDR2-DT RBM26 TUNAR UGGT2 RNF181
COQ4 NOTCH2 ENSG00000255311 KRABD5 AP001625.2 PNPLA4 C10orf67-AS1 PLSCR3 PLLP PCAT7 DENND4C FBRS PRELID2 FEM1C LIN37 AKAP8 USP24 MANBAL SNRNP200 MCM8-AS1 PPP1R12C SLC71A2 ENSG00000250519 SLC44A1 GEMIN7
ENTPD5 LOC107987142 THAP9-AS1 ENSG00000248227 CYGB GNG12-AS1 ZNF337-AS1 RGPD8 HDAC11 CPNE3 TEX22 ENSG00000212127 DOCK5 ENSG00000263063 ENSG00000253720 PLD4 AC127496.4 NDUFA5 SV2C FPGT NAPRT PIWIL4 ARHGEF26-AS1 MERTK GAS7
GPATCH2L FSTL4 PSPH TTLL11 ENSG00000280351 SCO2 NUF2 C17orf114 ICAM4-AS1 REXO5 TIMM17A PAH MADCAM1 SEC24D NCDN PGAP6 SLC35D2 RPL11 LINC02777 LOC105374041 ENSG00000278965 COPG2 PAFAH1B1 MRPL51 NME2
LINC02945 ENSG00000272916 TUBAP10 USP2-AS1 ENSG00000248807 MIR4703 KDM4C MIR8074 TRUB2 GNPTAB SNORD101 GRK3-AS1 ENSG00000275630 AC096536.2 NKX3-2 ZHX1 SENP8 AC125613.1 ENSG00000273217 ENSG00000236445 TSPAN10 EGR1 KLHL7 AL445531.1 EHD1
ARHGEF37 ENSG00000223396 NMD3 ENSG00000244036 AC019211.1 FAM174A ANP32E TBC1D19 CSE1L-DT RAB6C-AS1 ZNF165 TRIO POLG DOC2B NEMP2 RMP64 E2F7 LINC01567 ALG13 EIF3A TRBJ2-7 ZNF850-DT RPL7AP79 KRABD4 CCDC146
LBHD1 SLC27A6 MEST ENSG00000259347 ZNF536 SLC31A2 DPP8 TAF7 RNASEH2C PI4KAP1 CDC42EP4 BAG6 RNA5SP371 TRAPPC10 MIR4279 CATSPERZ ENSG00000252537 CDHR1 SNORA71E SLC5A6 THBS3-AS1 MRPL57 SYNE3-AS1 ENSG00000254762 RPL30
APPL1 LMAN2 TIMM8B PURPL DGCR2 NPTX2 XAB2 ANPEP WBP11 CIAO2B MAP4K3-DT TMEM170B LOC124900561 GID8 DLX2 FAM3C KCTD16 NKX3-1 MTND6P7 RILP FAM193B TBPL1 ERGIC2 ZNF641 BRWD3
WWOX LOC124900375 DACH1 ANKRD49 RMP24P1 LOC124903956 NAAA LOC101927687 MMP7 NAP1L4 MTPN LIN52 NIPAL2 AL135878.1 MLF2 ENSG00000182621 CLN5 ENSG00000186676 RNF32-AS1 AC005549.1 VWA1 SPRYD7 AL162595.2 HDAC11-AS1 SLC12A4
TMTC4 NEDD4 PREX1 ZKSCAN4 APEX1 AC021491.1 NFATC2IP AC010273.3 AC078802.1 QARS1 KCTD6 MARCHF2 GULP1 LRR1 ENSG00000229016 PSENEN MCL1 GZF1 UBQLN1-AS1 GAS2 MIR3945 MAST1 EEF2 ZNF782 FBXO6
AC022916.1 PACS1 MED6 LINC02303 SOX2-OT ENSG00000228201 IFT74-AS1 AL139807.1 C21orf58 MBIP MAP3K3 LYRM2 OTOR ALDH7A1 C2CD4B OSGEPL1-AS1 CA13 C19orf73 AFF1 NPDC1 AL162591.2 SYT3 ARPP19 ENSG00000271581 RNU6-826P
TMEM232 ENSG00000237163 AC135895.1 VAV3 RDM1 SUZ12 CORO1C TMEM132A ENSG00000259577 MCEE AC008438.2 INSIG2 LOC124900267 SFMBT2 RCN2 ENSG00000260498 FMNL1-AS1 GRWD1 EED HILPDA PRKAR1B-AS2 SURF4 TNFRSF18 BHLHE41 RABIF
LOC127814295 LINC01409 AC016876.3 MYBL2 SCUBE2 ENSG00000235685 SNHG29 LTC4S GARNL3 LOC124902280 BCL9 MIR149 FBXO9 ZNF280D SIX2 LRRC3-DT VPS28 MIR4521 GDI1 PRDM1 DCDC2C TXNDC16 NPHP3-ACAD11 SEPTIN9-DT SUGT1P4-STRA6LP
RBPMS ENSG00000230084 MCHR1 S100A13 CHCHD6 ENSG00000229609 TXNDC15 AL138995.1 ST6GALNAC2 TRIM16L KPNA4 ZNF511 AC104564.2 TMCO4 ENSG00000253567 CAGE1 ENSG00000214369 WDR45 NOP2 CREBL2 YIPF5 CASP4LP GDAP2 HDAC4 ENSG00000272523
MIR6090 PEDS1-UBE2V1 AC090679.2 IGFBP6 ENSG00000235079 TTC39A COQ7-DT DERL3 ZNF41 AC147067.1 ERBB3 MIR760 ZNF594 WIF1 RIMS1 RPL34 TBC1D30 LOC101927143 ENSG00000206828 TRIM14 MMACHC FERMT3 SLC39A14 SYF2P2 DPYSL3
LOC105375992 CDC16 TMEM45A SPX KCNK7 GADL1 CCDC157 LRATD1 ENSG00000248334 AL354919.2 CCDC90B SDHAP4 ATP1B3 LRRC20 MAP3K8 PPP1R1A AC243960.3 RIPK1 AMZ2 SEC23A AL121761.1 CKS1B NDUFAF5 CHAC1 E2F5
ENSG00000272617 LINC01978 TPK1 AC022537.1 CFAP65 ENSG00000215154 FLOT2 ZNF444 SFR1 SAFB ENSG00000205682 AC008875.1 ENSG00000283549 LNCOC1 TOMM6 LOC124902860 UXT-AS1 STARD6 MRPL33 ACTMAP SRRM4 ENSG00000280129 SLC10A3 RAMP2 TRIM7
DENND2B PDLIM7 GNB5 SNX24 CYP4F22 AC127496.3 SH2D5 ENSG00000229106 ANKS3 CNOT11 TSPAN12 MELTF-AS1 AC104083.1 GUSBP1 CTTNBP2NL PTH1R QTMAN SLC35E2B RPS4XP16 LOC107986277 MTF1 AC008735.2 EXOC5 BLTP3A H3C11
AL645465.1 DNAJB11 SLC44A3-AS1 MIR212 DPY30 COL1A1 DGUOK GRSF1 BLOC1S2 RELT KATNAL2 KMT2A TDRD5 CAPN5 MAPK1IP1L KLHDC8A LINC02028 C2orf76 UBE2F C7orf57 OSMR NCMAP ODC1 AC090150.2 HPS5
ST8SIA3 TMEM59 IRX2 AC106791.2 PTPRD IL1R1 ZNF606-AS1 REPIN1 IFI6 AL157937.1 HSDL1 TNFSF13 ENSG00000272692 ENSG00000269069 AC105389.1 AL358613.2 RPL35P3 SERPINI1 JAK3 CRLS1 PWWP3A EMC4 STAT5A PTGIS LINC01844
PPL ZNF702P SOX11 PSIP1 PPIC OR7E47P ENSG00000200084 SLC4A2 PLEKHM1P1 GEN1 ENSG00000267110 DDX19A CCDC88A AL357127.1 SLC25A37 ULBP1 SPDEF DPY19L3-DT EHD2 ARHGAP12 ENSG00000248121 MSANTD4 TPH2 LOC105373757 PSME4
CFAP90 CFAP77 NLGN1 FBXL5 ENSG00000277142 CNTN1 ALOXE3 LINC02055 SPDYA ENSG00000258595 ZNF680 YLPM1 DDX49 RINL INSYN2B ACAP2 ZNF277 IFT46 KCTD7 SUMF2 CHCHD3 ECE1 SLC23A2 ZZEF1 ANKRD26P4
CTDSPL PPP1R10P1 AL035541.1 ADAMTS7 IGLV1-36 RPH3AL ENSG00000267348 EPPK1 TRAJ38 CLASRP ENSG00000215177 AQR GNAI3 TAPT1 MAP7-AS1 FBLN2 ENSG00000262294 GINM1 RN7SK SENP1 IGHE CDHR3 AC211476.2 CD47 ZNF654
PRAC1 AC254633.1 MED26 ORC1 TRGJP ZNF835 ISLR2 GNAI2 ENSG00000256164 CRYBA2 EPHA5-AS1 GABRA5 LENG9 SLC39A13 TRADD TMEM9 GRID2 PLEKHF2 PPM1K-DT SPAG5 WDR83OS PUS3 AASDH ZNF772 SNORD26
GPR12 ELOVL7 ENSG00000262879 ARHGEF25 ENSG00000233850 IQCF5 SELENOI TTLL9 MEF2A ZNF37BP AL355974.1 ATP6V0E2-AS1 AC009163.6 CARF AKAP7 PRDM16 MINDY3 ST6GALNAC6 SHROOM2 Z98884.1 RIOK1 ARV1 POPDC1-AS1 YPEL2 RAB6A
MIR4679-1 SBNO1 GBX2 ENSG00000282996 OTULINL TMEM41B AC012360.2 ENSG00000227492 LINC02875 RGS9BP AC015923.1 KRTAP12-2 CORO1B KNOP1 RAB21 ENSG00000228737 PCDHA7 SPOP RNVU1-2A AL353708.1 FBXL4 TSTD2 SERINC4 ZNF383 ENSG00000258446
YJU2 LINC02253 ZNF500 SDHAF4 PRPF6 ENSG00000236869 AFF4-DT VWDE INTS1 MAGED2 ENSG00000227110 GLIS2-AS1 LOC101927609 METTL9 F12 MCMBP LINC00466 ZBTB25 AL161645.1 COG7 AC025287.2 PIP4K2B TPX2 SLC45A4 C1orf185
TMC7 PPP2R1B RHBDD2 RAC1 BX323046.1 DDX10 FN3K BZW1-AS1 CTNNA1-AS1 DZANK1 SLC7A2 URM1 ABL1 C2CD3 AC010632.1 LOC107984643 SNHG1 ENSG00000280023 UBE2H WDR17 ENSG00000243479 ZSCAN20 ENSG00000261522 ZNG1E ENSG00000225858
ARPC4-TTLL3 NIN PKHD1L1 ST6GALNAC1 POLR1H ENSG00000266673 ENSG00000231770 ZNF713 APC SMAD3 CERS6 LRRC57 OPLAH COMMD9 LINC02263 AGBL5-AS1 TSPAN14 CCDC88B ACAD9 ZDHHC14 TMEM50B LINC01293 HASPIN CRHR1 ENSG00000260057
UGT2B7 JPH1 ENSG00000217408 ENSG00000228657 ENSG00000218976 TMEM18 ENSG00000250644 ENSG00000165121 FLVCR2 AC114488.3 GAREM2 SIMC1 DYNC1LI2 PIGX GALNT3 SCG3 WDR11 ID2-AS1 ZSCAN32 TBL3 RP9 NAA60 AGR3 EIF1AY LRFN4
FOXO4 SLC25A29 AC016027.1 KBTBD8 HOXC12 NGFR MIR548AX ENSG00000279063 LINC00396 ENSG00000248696 COPB2-DT LAMA4 HINT3 TMEM63C PAXBP1-AS1 DGCR10 GABARAPL1 RNU6-1336P MRPL9 TAF3 MYO1B PCBP3 DOK1 ZNF334 ARHGEF12
FBH1 EDARADD CHRM1-AS1 LCEP4 SDR42E1 RPL4 KLC3 MIR6880 LINC01972 TTC23L-AS1 LIFR-AS1 SLCO4A1 MVB12A LINC01339 DSTN GADD45GIP1 AC090844.2 ZNF528-AS1 PCGF3 DCP1A DCAF8 VRTN GTF3C2 SGTA DCXR
AP1AR LMO1 ENSG00000242552 AL035420.3 VTRNA1-2 SEC14L5 ERV3-1 PTGS2 HEMK1 AIMP1 FLII ENSG00000272438 CYB561A3 LSM1 HGH1 IGSF3 PRDM15 AC099687.1 PTPRG-AS1 PLEKHB2 RSAD2 RLF SLC9A8 ENSG00000252139 DDX39B-AS1
SLC9A1 ENSG00000259595 MIF LRRIQ1 C1RL-AS1 DNAJB2 PARG ENSG00000283234 ENSG00000228350 ENSG00000225979 CNIH1 AL139383.1 ELOA3D NR1D1 ZNF219 MT-ND1 LSM5 LINC01503 GCG LHX9 ENSG00000261227 TENT4A LINC02920 ENSG00000237945 ALB
AC002310.4 RAB17 ZNF587B SEMA4A RC3H1-DT EIF5A ENSG00000283108 PRDX5 PDE9A CAMKK1 ENSG00000259564 ENSG00000237164 ATP2A3 DNM1 AC092675.1 LOC124902826 AP1M1 ENSG00000276206 TXK RN7SL342P PSEN1 NDUFB4 RNF103 SLC8A2 ENSG00000225442
BPIFB2 LETM1 MAP3K5 PDK2 TRPV6 SLC20A2 MIR6781 FAM219A AUNIP UFD1-AS1 LINC02098 STC2 AC005908.2 ZNF7 NEGR1 ENSG00000249084 SFXN4 SUCLG2 CDKN2AIP HTRA4 ZFAT ENSG00000116957 CFAP184 IFT22 ENSG00000216775
CNP AL359397.1 ACAT2 AL161668.1 ENSG00000228481 FASTKD3 ATIC DDHD1 CPEB2 RNF139 RNU7-134P AL359258.2 DNAAF3 ENSG00000235354 PIGM GPX4 HELLS TOP2B GALR1 SGK3 AC002398.1 FRG1BP SMPD4 ADAM22 TYRO3
HNRNPA3 ENSG00000279809 RBM42 EGR4 TMCO6 SLC40A1 PXDC1 STING1 NT5DC3 SLC67A2 RPL18A ENSG00000279123 MTMR14 GTF3C3 SLC29A2 LYL1 ENSG00000279605 TASL ENSG00000245468 SORL1 ENSG00000254333 DNAJA3 RETREG1-AS1 ENSG00000247735 GOLGA2P5
NUDT22 ANKUB1 DNTTIP2 MIR8066 ATAD3B STK24 ENSG00000257489 PHGR1 LINC02458 PMVK GGNBP2 AC008522.1 BACE2 DEFB134 GLDC ARPC3 ARHGAP9 CHERP AMDHD1 SCN2A EMC10 LIMK1 ENSG00000258311 CCNK KBTBD6
CA2 GJB3 B4GALT4 ENSG00000186854 AAMDC LSM8 ZNF775 TMEM178A TCAM1P RN7SL41P CMYA5 GPR137C LBH AHCY ZBTB1 ENSG00000267760 UBE2V2 RNASE11 BMPR2 C17orf58 CDK11B RAPH1 DCAF13 ENSG00000275908 IL22RA2
ENSG00000257169 CRLF1 KLF13 LRRFIP2 PARP10 PPP6R2 SNORA60 MT-TP SGTB METAP1 LINC02436 PCYT2 PPAN CHPT1 RPL7AP8 LRRC45 CLCF1 THAP4 SLTM AC010761.5 NBN TRIR RNF186 XNDC1N MANEA
AC015917.2 MPG DNAJC6 ING2 CEP19 LINC01128 CDK19 TUBB2B ENSG00000233098 NOXO1 STXBP5L SGCE HOXA11-AS KCTD8 LMNTD2 KRTAP3-1 ENSG00000257497 ENSG00000258704 RAD17 ENSG00000232912 GPR39 LEF1 SON OXNAD1 MGLL
DNASE1 SIN3A MORC2 ZFAND6 PCCB ENSG00000189348 EDN2 AMPH PAK1 CCDC136 ELMOD3 ACBD7 TBKBP1 MRPL52 PLPP1 HADH ABCB6 YES1 UBA5 RIC8B TTTY15 SNX10-AS1 GPAM AC068724.1 ENSG00000258120
AL008635.1 LOC124904631 TNFRSF10A LINC02015 HSD3BP2 AKAP6 IGFL4 HOXD1 CEP112 LINC02980 TM9SF3 GATC PSMA4 LIAT1 SCNN1D ENSG00000256904 SNAPC4 LTBP3 CUL2 NTNG1 POLR1A ENSG00000233806 DCTN6 ENSG00000258999 CDON
PSRC1 NNT ZNF563 ZNF683 LOC102723324 DMAC2L CRACDL PDCD6 KLK12 KDM5C H1-0 TNIK PNMA8C ZNF546 PCNX3 ZNF514 MARCHF10 RTKN CIAO2A AC008572.1 ENSG00000273049 AGPAT2 STK39 RPL11P5 AC068831.6
TGDS ZNF143 DFFB ADGRG1 PLEKHH1 VDAC2 LRRC37A17P ENSG00000235494 KRTAP5-AS1 RBFOX1 RPS7 ABHD4 FAM32A ENSG00000224086 STX3 AC034229.2 LOC390332 KLRK1 PDK1 PSMF1 TBXAS1 ABCG1 CTIF ENTPD1-AS1 EI24
EPB41L4B RNU6-1055P PKHD1 ENSG00000257545 CSKMT CTNNBL1 AL049780.2 KCTD18 LINC01909 TIAM1-AS1 ZNF576 PTGDS AC073314.1 ING3 SLC17A7 H4C11 NOP10 UQCR10 IFT57 RPS6KB1 CAT ENSG00000262352 ZNF521 ADAMTSL3 FZD2
ENSG00000260669 CEP70 ENSG00000276784 BMS1P1 RXFP3 ENSG00000265028 ENSG00000248444 ENSG00000224367 ENSG00000114374 ENSG00000204429 AC080013.3 INPP5K COXFA4L2 ENSG00000225549 SPSB3 KLHL5 ENSG00000239523 AC091564.5 AC021016.3 RPS9 KLF15 RPS3P2 AL355075.4 AL356859.1 DDX47
RIF1 HGF ADGRE5 AC107373.2 ENSG00000232352 CARNMT1 FFAR4 SBSPON KLF3 ENSG00000231991 RNU6-714P SCTR-AS1 AP001025.1 DENND6B PTHLH PYGL H2BC12 NPHP3-AS1 ENSG00000144785 TNFAIP1 ENSG00000259060 SRFBP1 STK32C CHLSN SLC16A1
RACGAP1 HRGP1 PHLDB2 PLEKHM2 FZD4-DT COL4A6 HINT1 BAHCC1 SEC61B SCAMP1-AS1 SRP14-DT ENSG00000279593 KALRN ZNF674-AS1 CGN LOC124902629 AC010980.1 BCAS4 LRRC74B SYT1 SRP19 TMEM121B DHRS2 LINC01778 CSGALNACT2-DT
H3C5P RPP25L LINC01354 DVL3 FNBP1L IL36B CYB5B RFESD CCNE1 RAN FAT4 SNORD13 C7orf25 PTPN9 CLGN PTCD1 DCBLD2 ZNF598 CHCHD7 AL162231.2 LINC01990 PNMA8A MRPS7 MIR181C AC093668.2
RAVER1 RPL24 AC015961.1 ITPA ZC2HC1C GUCY1A2 AC073283.2 ENSG00000237004 AC003991.1 KCTD17 ZNF747 PTPN6 SEC61G NTAQ1 RPS6KA4 POLR2F PDPR DCAF17 ZNF844 MKRN1 BRWD1 ENSG00000277072 ENSG00000258657 MIR9-1HG KIF5B
RBFADN LSG1 STX17 GEMIN5 OTUD1 SSR4P1 AP001432.1 RORA-AS1 TCF3 SLC38A10 KMT2B ZNF789 SH3GLB2 BEND5 IMPA1 CEP63 ENSG00000275948 C13orf46 KRT18 SYK PARVG ENSG00000279048 AC015726.2 LAMC2 NIFK-AS1
TCEA2 ZCCHC8 LINC03009 MBOAT2 LRCH3 TAPBPL SNORA13 FOXA1 CEP83-DT LOC107986768 RPLP0P12 PRMT2IP ENSG00000266929 CARD8 IPPK ENSG00000229447 CHRM2 AARSD1 PDE8B AC006449.6 Z99943.1 TMEM161B HOMEZ IFT70B AC022098.4
MVB12B HES2 ENSG00000223039 ENSG00000203709 ENSG00000277269 PER3 MRPL30 ENSG00000185168 NIPSNAP3B E2F4 B3GAT3 METTL21A APBB3 PRICKLE2 RPL17P6 TIPRL AC074032.1 CKS2 AC242842.1 CENPE ENSG00000277795 SLC35F2 HEMK2 INTS7 WDR6
TSPAN5 TNIP2 RHPN1 EYA3 BNIP3 LOC124904542 DCLRE1A HBP1 ACSS1 PAMR1 GNG7 ENSG00000277108 ENSG00000250771 VNN2 FAM117B TTC8 PRKACA NAF1 LHPP CHROMR SMPD3 AC074389.3 PROZ MRPS16 PALS1
ATP5PB DENRP4 ALG1L8P DLX1 EEF1A1P45 PRLR ENSG00000280247 MIR219A1 LINC02552 RNU2-35P AC098614.1 PIK3CDP1 ARL1 TARS2 AP000892.1 SLC25A33 ZNF609 CDK13 RCHY1 ENSG00000275131 MCM6 ANKRD29 XRCC4 FBXO21 ZNF724
ZCCHC24 EFHB HELQ MBD4 H2BC8 CDC42BPB LINC01960 CA8 PALM2 MYPOP NPM3 CHMP7 GAS1 ABHD16A ENSG00000279161 ITGA9 S100A11 NKX2-1 SUSD1 DCUN1D1 NOD1 FAM217B STYK1 LIN28B MAX
TRIM37 CDH4 RPL30P3 ENSG00000234026 NIPBL NOAZFP VAX2 AQP5-AS1 RBM41 GSTP1 TUSC3 AKAP2 KIAA1143 ELP2 MAVS FPR1 ATR AC007036.2 ENSG00000271040 ENSG00000204894 ADGRE2 TRAF5 AC078852.2 ENSG00000141979 NFU1
WDR44 PTGR3 SLC39A9 SMIM5 MIR552 ENSG00000267188 ORC2 ENSG00000233021 NBPF19 TPBGL LIMD2 MT-TN LOC124903931 GRAMD4 AP001033.2 AC131212.1 TRIM69 AL592166.1 UBE2Q2 SHISA7 FBXL13 SPATA13 SGPP2 MC5R LGR4
NRXN3 SAR1A TMEM11 WBP1 RUFY1 LINC01592 MXD4 MARCHF8 IL10RA MIR194-2HG ZNF121 ENSG00000244560 DNAJC18 LINC02202 ANKRD13A ENSG00000283485 CPNE5 ZNF266 DCAF6 RNF212B KLF5 GATA3 VSTM2L CYB5R4 TRMU
PPP1R37 FGFR1OP2 PDGFA-DT PIP5KL1 COX7C LARP4 CRY2 SCRN3 CTBP2 AL354861.3 OLFML2B POU2AF1 TRNT1 SCAMP1 HMGB1 CCDC40 MED27 ENSG00000274775 PLK1 TMEM109-DT SLC4A10 ERCC5 AL691432.2 ASF1A CASP8AP2
ANKS1A ZNF529-AS1 CADM2 ENSG00000280571 PRDM8 IL1RAPL1 NAA15 SLC13A3 CLDN10 SSR1 DDB2 TBC1D1 AL162412.1 TLR1 TAGAP-AS1 ENSG00000255182 AMPD2 ENSG00000274064 TCOF1 BRD1 ABHD5 ATP5IF1 TIGD1 TBK1 LLPH
CEP128 ENSG00000204055 LOC105372424 NUB1 B4GALNT2 CDH20 TRAF6 MICALL1 TMEM191C TTC1 RBMX2 ALDH3A2 ENSG00000267395 TMEM135 TGFB2 CDK17 ZNF107 VTI1A ENSG00000223473 SULF2 ENSG00000280326 DDIT4L-AS1 SLC17A4 ZNF586 AHCYL2
VWA2 SMAGP SNPH TLN2 SERTAD1 HIST2H2BB TMEM69 ATXN7L3 USP48 CEP192 NUBP2 SMS AC024361.3 ENSG00000213362 MTMR4 SEC24B-AS1 MPDZ RAB11FIP2 NUDT16-DT LRP10 ENSG00000223745 ARMCX4 TTC33 ANKRD2 FARP1
LOC124900557 AL591222.1 CST6 ENSG00000242242 ABITRAM PCDHB2 WHRN PDGFB ENSG00000259709 ENSG00000133961 C9 GABPB2 IQSEC1 PAK6-AS1 EGFL7 NLE1 PLPBP ACVR2B ENSG00000227803 ENSG00000245694 AC133550.3 LARGE1-AS1 TUBA1B SF1 TMEM86A
LOC105274304 PTGER2 MRPL58 RFX7 FAHD1 HMGB2 GALNT8 CAPS2 AZGP1P1 ODF2L ENSG00000271266 LRRC4C NUCKS1 AJ003147.1 MON1B SCAND1 NPY2R KRT7 PRDM4 RAB6D MDFI TBCB LMNTD1 USP14 SGSM2
GLYCTK OPTN VPS13A LYRM1 AC087392.5 ENSG00000224614 SCAI AC103591.3 CALML4 CEP131 EIF2B4 LOC124904154 DOCK3 ENSG00000230157 SRP72P2 MIR615 LOC100996437 ADO CHORDC1 MAP3K10 LRIT2 SRSF11 PIGT VSIG10L AC007993.2
SYNGAP1 SORD AC243773.2 XRCC5 TNFRSF11B CYP2C61P ENSG00000261265 ENSG00000276528 RPAIN RAB31 ENSG00000182230 MIR4674 SCN4B Z82214.1 LINC00620 PNLIPRP2 PYCR1 USP32 SLC39A8 RASSF10 MGAT5 AGPAT4-IT1 TPRG1L ENSG00000254678 TAOK3
PNPLA8 CPNE1 CNNM1 P2RX6 ENSG00000255292 GOLGA2 RPL37P11 HAUS2 RAB35-AS1 CATSPERG NOG ENSG00000235021 NETO1 SYNGR3 SETD6 BRD3OS ZNF585A ZNF501 POU4F1 H3C6 CLDN11 SNW1 TTLL5 ACAP3 UBE2O
CCDC138 PITPNA-AS1 GFOD3P GTSE1-DT PROSER1 MYO1B-AS1 ENSG00000228393 SMG5 EOLA1-DT ENSG00000277502 NECTIN3 CCNA2 OXSR1 MORC2-AS1 SHLD2 AC023790.2 CXXC1 CYKILR CSTA RNU6-1309P CWC27 PIK3C2A TRIM32 GFRA1 ENSG00000239969
FAAP24 EPCAM BLOC1S3 FERRY3 ENSG00000241721 TOX2 KAZALD1 RBM11 ENSG00000259088 ENSG00000236944 ENSG00000254348 SNORA24 ZNF497 LOC124900243 RPL21P2 AL136295.7 B4GALT1 ENSG00000237879 AC245052.1 FRMD3-AS1 MBD1 CCDC183 SLC22A20P ENSG00000225880 GRIN3A
MPC1 THUMPD3 TAAR5 ENSG00000253667 CFAP46 TRIM26 LINC03107 BSPRY GGCT DIP2A PDCD6IPP2 NPHP1 C22orf46P ARPC4 RNU2-5P ANAPC5 ZNF701 HERC2P2 AC005229.4 MPIG6B LINC02831 ARHGAP42 DHDDS AC138466.1 MED1
FOXN4 HYOU1 KDM5D CTBS ENSG00000279444 TTC24 MIR4522 RNU6-409P RABL6 PDCD11 IRAK2 MRO FAM110A PLD5 ATP6V1H LOC100128770 ENSG00000230165 ENSG00000279139 PRODHLP USP5 ENSG00000258959 LOC646012 SVIL ENSG00000169084 FAAP100
NSA2 ZDHHC8 PLXDC1 SMU1 SULT4A1 METTL17 HAGH ENSG00000260992 AL357673.2 METAP2 TRPC6P5 RSPH1 RBM14 ENSG00000267595 ENSG00000249599 AC015574.1 MOAP1 BORCS7 AP3D1 ENSG00000270447 RASSF1 CRYM BX284668.6 ATG9B C1orf216
TMEM91 SLC25A1 SORBS3 CSTF2 LARP1B COMMD3-BMI1 GOLGA4-AS1 SLC39A7 CDK1 LNX1-AS2 PIK3AP1 CNOT8 TMEM65 TNR INTS5 THEMIS BCHE LRCH1 ZNF705A ENSG00000276706 H4C8 ENSG00000279705 IPO5 DHRS1 LAP3
ENSG00000163156 SLC25A4 ENSG00000236352 ARL5A RAD1 RPL35 TKT SUPT6H AC005625.1 ENSG00000243993 OGFOD3 ZNF23 DHRS4-AS1 BCL3 ZBED1 AC068295.1 ZNF717 KIAA1328 HYAL2 ENSG00000237166 KCNIP2-AS1 FNDC10 DBI NMU UBE2D2
ENSG00000259053 ENSG00000162840 AC010325.2 NDST1 KATNBL1 CCNO-DT RNU6-333P MOCS1 MSH6 CATSPER1 DNAJB1 AC022196.1 MOCS2-DT INTS12 NCR3LG1 RCOR3 MIR4733HG GLRX2 CDK2AP2 TMEM237 BZW1 KDR ANKRD22 ZCCHC18 MAGIX
SNORA7A AC018766.1 ZSCAN18 TOGARAM1 RNA5SP442 SAP30BP ANXA2R RAB23 VAMP1 PCYT1A PRR7 PCSK9 AC079447.1 CHURC1-FNTB CLDN12 TRIM8 ZNF780A ENSG00000234323 ASCC1 VEGFC ATP6V1C1 LOC101927269 SLC2A10 PSMB8-AS1 AGAP3
SAMM50 VLDLR-AS1 EPRS1 ENSG00000232022 RFT1 ADGRL1 RFNG SELENOS EBAG9 ENSG00000254929 RB1-DT SYVN1 CHMP4B BIN1 KCNK15 RN7SL333P SLC38A4-AS1 PHC1 RPL7AP26 AC011374.1 SIRT4 AC091271.1 ZC3H10 MIR124-3 RAD23B
L3MBTL1 SIRT6 SMG1P3 CLSTN3 RIPOR2 ASPH ARMC1 RPS6KA5 SRCAP BECN1 PHF19 CRYBG3 ENSG00000253552 AL354811.1 ASB7 ZNF282 ENSG00000223725 ENSG00000236514 DELE1 CABLES2 MYL6B-AS1 SLC11A2 CD55 SEH1L LINC03013
PCDHGB4 ENSG00000248409 SLC6A19 CPSF3 SERTAD4 ZNF670 ZNF787 R3HDM4 KCNS3 PRRT1 TAMM41 CEP104 ENSG00000231711 KIZ COL27A1 CBLB MRPS33 MORN2 UTP23 P3H4 BACH2 TOMM20L ENO1 DPY19L2P1 SEPTIN4-AS1
ZNF526 S100A2 AC004160.1 ELMOD2 YAP1-DT NR4A2 ENSG00000246982 CCDC169-SOHLH2 APOO CPAP AP003031.1 MIR4727 PDLIM1 CSNK1G3 RNU6-433P YPEL1 IGHV1-3 ENSG00000269038 TATDN1 SEMA3B MGAT4B ENSG00000277460 RPP38 UGDH-AS1 ARPIN-AP3S2
ENSG00000248740 PSD2 RBM27 FBXO36 AGTR1 NRBF2 BCAP29 MCM9 IFT25 NOP53 EFNA1 MIR4733 ESAM-AS1 ZSWIM7 NELFA GNG4 RN7SKP192 SLC35B1 JMJD7-PLA2G4B HOXC8 FNIP2 SAC3D1 VIPR1 AL109945.1 ENSG00000279176
ZNHIT2 AC094104.2 PPM1H AC004875.1 ARK2N AC011243.1 ENSG00000255169 ZBED8 ELOVL4 NHLRC1 ENSG00000239559 BLOC1S5-TXNDC5 ALDH9A1 SEC22B RABEP1 ENSG00000267360 ZNF180 SEPTIN10 AL138762.1 ARK2C ENSG00000245750 UBA52 TRAPPC13 DPYSL5 MIB2
FOXO1B USP8P1 NDUFAF2 ENSG00000282827 TAF1B SCAANT1 ZNF22 CDC37L1 RNU6-270P LGI4 SMURF1 DEPDC4 IGFBP3 GLRA3 LCA5L ZNF721 KHK ENSG00000273154 AL137856.1 ZNF254 DSEL-AS1 ENSG00000279794 ENSG00000231584 SLC19A2 ENSG00000237276
ENTPD7 KCMF1 GNE C8orf58 MRPL49 AL139035.1 IFI27L1 RBM18 PDCD2 TPCN1 GPNMB ENSG00000224856 SDSL LOC105374088 C1QL4 SLC25A48-AS1 SLC39A1 NAXE AC022706.1 PHKA1 ZNF529 OBSL1 ACYP1 KCNK13 CROT
HRK GSAP SEZ6 MIR5694 BCL11A WWC2 NSDHL FAM43B TAL2 DDI2 CD6 TRBV21-1 KIAA0040 ENSG00000279742 RPL37A CLPSL1 FANK1 ENSG00000253204 PNMA1 DUSP2 STX6 ZNF593 ITPRID2 GPR3 MGME1
DMRTA1 ROBO3 NAA10 HEATR1 SLC25A6 MTERF4 CXCR4 HSD3B1 ENSG00000231154 ENSG00000248161 ENSG00000236172 ACADVL NUDC KDM8 AL161756.1 ENSG00000231102 TONSL CHCT1 HOXC6 SLC1A1 CEP164 GDI2P2 LINC00536 ENSG00000249601 LRP8
GRAP2 SEC24B LRATD2 ENSG00000258829 ZNF160 DNAJA1 ZNF682 RNU6-748P AC010205.1 FAM151B-DT IRF9 NR1D2 RASD1 ATG10 C5orf63 THNSL1 AC099524.1 SMAD7 F2R ADAM9 ENSG00000265451 DDX19A-DT RAP1GDS1 FHIT PGGHG
FGFRL1 ENSG00000271849 CD82 ENSG00000229289 MED20 LINC02984 AC108482.1 ENSG00000203441 LOC101927468 NICOL1 HMX1 RPS14 FBXL18 AC134349.1 AP000640.1 ATP9B PREP LINC01436 ENSG00000220412 MARCHF6 RNU6-1062P ERCC6L2 DUSP28 PTP4A1 MMEL1
C5orf52 STAG1-DT LMF2 MAP6 GALT MGAT2 AKAP11 RN7SL525P NPR3 PRKCZ PIKFYVE VAMP7 SH3BGR ST8SIA1 ENSG00000235108 RNF145 RNVU1-22 PASK ITGA2 USP38-DT PRKAR1A PCDHGB7 GIPC2 FUT6 TMEM26-AS1
AMN1 DERA PPP1R13B-DT PHYHIPL HERC5 MT-RNR2 URB1 WTAPP1 APOF ENSG00000272741 MIR3936 ENSG00000245552 RNU6-972P WNT10B CDH7 AC100778.3 ACTN1 ZFPL1 SLC2A5 LINC03235 ZNF891 NLK SPTBN1 MS4A18 TAX1BP1-AS1
ENSG00000264772 SRP54 PLGRKT ENSG00000224358 ABCA3 ENSG00000253821 DNAAF19 RFC3 CHTOP SPAG1 MARCKS ACP2 ENSG00000279865 USP46-DT ENSG00000258325 COL9A1 PARM1 GREB1L-AS1 KCNJ1 MOB1B GK5 GRIPAP1 FXYD3 ENSG00000237753 NPL
LOC124904890 LBR ENSG00000279613 STARD5 MAGI1-IT1 MRPS12 EFNA2 RAB3C MYO7A ENSG00000258569 ARRDC4 HTR3A DAD1 CHRNA3 CLMN MRGBP OTUD7B LINC00261 LINC01465 IER3IP1 PCBP4 LINC02609 ELAC1 MARVELD1 TSPAN4
FAM227A DENND6A COL8A2 ENSG00000279504 TOX4 DLG1 ENSG00000237978 LOC105373974 ZNF688 UBE4B GLIPR2 FAM81B AC004803.1 RNU4-84P RN7SL108P PPP1R21 COPS3 GARRE1 TSLIG1 ENSG00000228265 ENSG00000272869 IL6ST-DT DPM2 TRAF1 ALS2CL
GS1-24F4.2 NARF BCL9L ADGRG2 ENSG00000283233 RINT1 OXSM ENSG00000272135 MEGF6 AL513477.2 BTBD7 GPR149 CYP24A1 ICMT-DT CDC20 RNU4-12P ENSG00000267598 ULK2 ZDHHC6 NPAS4 KIF5A TRIP11 DBF4B NOTO LARP1
TSPEAR CA7 FRG1 ARID1B ENSG00000236474 POP4 GGA1 HIRA ZNF571-AS1 MAPT-IT1 CYP39A1 SRP72 ZNF628 NAGK VMP1 SLC51A MAP3K2 CIRBP TRPM8 MT-TC LAMTOR5 UFSP2 ENSG00000267002 RPL26L1 OTX1
CC2D2B PIP5K1C AL392172.1 AC023310.4 LOC101929270 KCNC4 CACNA1E RPA2 TBC1D10B CHTF18 SGSM3 RPL7 SEPTIN7P9 PSD2-AS1 ADAMTS1 CHURC1 CPNE8 MBP HYAL4 GPR27 AC022166.2 AOX2P ENSG00000264545 ZFAND2B TAF1A-AS1
TMEM250 AL359915.1 RPS10-NUDT3 MRNIP B3GNT5 TMEM102 NRXN1 ENSG00000275634 ENSG00000283263 MT-TL1 PHF3 RIPPLY2 SNHG10 RPL14 ZBTB45 PSMA3-AS1 TES TMSB15B AC008764.5 NCK1-DT NME6 COPS8 JUP ZBTB20-AS1 AC108134.2
ENSG00000269646 ARHGAP4 BET1L FAM219B AMER3 MCFD2 LRIG2-DT ARSI TMEM150A DTX4 CDC123 INIP ARHGEF26 GRAMD1A TMEM156 COL25A1 ENSG00000234775 EVI5 ZDHHC24 FOXN2 RPL34P29 ENSG00000262728 CPLX2 AC084871.1 DOLK
ZNF20 ZFX RRP7A DNAAF9 ZDHHC5 SLIRP KPNB1-DT CLP1 LYPD6B AADAT ENSG00000156273 TMEM72-AS1 REEP2 ENSG00000231802 C10orf95-AS1 CSRNP1 DUOX1 ENSG00000279692 IBTK KBTBD12 SLC35D1 AC093152.1 BCL2L14 TICAM1 ENSG00000230533
BATF KLF2-DT AQP5 AC004672.2 SS18L1 ENSG00000254687 ZEB1 RN7SKP68 ENSG00000279711 BOLA3-DT ARHGEF40 ZNF229 HM13-IT1 CLCN3 SNHG28 ATN1 SLC33A2 RN7SKP152 HSP90AB1 ENSG00000234142 ENSG00000279472 SGK2 YTHDF2 ENSG00000283525 PORCN
ZNF225 CSTF3 SH2D7 LINC01697 KCNJ4 EPC1 CHD2 DPP9 WASHC5 TMEM234 RAPGEF1 HIF1AN EPN3 TPST1 PCNX2 ZNF300 ENSG00000184414 APELA EPAS1 ACTB FRMPD2 ABLIM1 NCSTN GAPDHP16 MTHFD2L
SERINC3 PSMB10 NR1H3 HSD17B12 RGMB-AS1 ENSG00000228015 AC107241.1 QDPR U47924.2 BICRA-AS2 DDX60L NUDCD2 CABCOCO1 PIP5K1A ENSG00000267147 TTC41P PTPN11 LOC101928295 AC006435.1 OR10G2 ENSG00000256742 MIR6799 UBTD2 CDX2 TRGC2
AC068790.6 ENSG00000256377 CEP120 MIR3659HG MRPS18A PLCD3 CHCHD4 ANO6 LINC01547 PHTF2 TTF1 SLC19A1 CABP4 CHST12 ENSG00000228504 SPPL3 GPATCH8 TMPRSS4 FNDC4 UBTF RNU6-782P MANEA-DT ZNF763 ARMC2 ENSG00000236018
INPP5E SCFD2 AC254629.1 PEX2 AC103952.1 SUSD6 SAMD12 AC022509.3 D2HGDH AP006623.1 FTSJ1 CSRP1 HMMR SLC25A24 NUDT9 KLHDC2 MRPL38 LINC00937 ENSG00000279311 BLTP3B-DT ENSG00000279221 ENSG00000225650 ENSG00000232813 B9D2 BX284656.2
AL080251.1 MLLT3 SLC6A9 KREMEN1 TNFRSF1B RAP1GAP2 GGTLC1 LOC105374235 AC010319.5 DIPK1B AC099684.3 FUNDC1 MON2 SEPTIN7P2 RNF113A ENSG00000259319 ZNF524 TPM3 TOPORS ENSG00000273674 CXCL3 TMCO1 UXS1 KCNC2 SLC4A8
CGREF1 ANO1 MCMDC2 MIR589 HAPSTR2 LOC105371899 MTND6P25 IFNGR2 ZFAND2A-DT INSYN2A EIF4E3 RUNDC3B KDM6A KLHL12 ENSG00000275201 RBP5 LINC00609 SRGAP3 PSMD9 BAZ2A PIGA RBBP6 ANKRD13C-DT UFD1 NAA35
ENSG00000250914 ESCO1 ENSG00000279227 ARHGEF9 ENSG00000214077 UBB RIC3-DT ENSG00000253395 CD209 POC1B-GALNT4 HILPDA-AS1 DSCAML1 SMPD1 AC026950.2 ACTL8 GOLGA4 IRF1 AC017083.1 OTOP2 ENSG00000239944 ENSG00000225978 TNNT2 HTR6 RNF144A GAD1
RASGEF1B RNU6-1144P ENSG00000261147 LINC02912 TRMT1 ANKRD12 DNAJC5B C4orf51 MPST ZC3H18 ACTG1P25 GLIS3 MAPK6 PPP1R2 ENSG00000235501 LOC105375344 RTL8B EPC1-AS1 AC007663.3 TM4SF19-AS1 IFNLR1 RNPC3-DT ENSG00000263917 RAB9A HS2ST1
FKBP7 AC027031.2 SLC46A1 AC010719.1 ADPRM ENSG00000265428 CEPT1 MYZAP AC023669.1 DPH1 CRYGEP ADCY9 CPNE7 ENSG00000283156 RPS18 ABCA2 AC013726.1 TMEM267 SLC9B2 MEIS1 PRAME ENSG00000263293 MIR100HG EIF4B WDFY4
CUTA SLC37A3 LRP11-AS1 GRIP1 MICAL2 SEC61A1 CPEB1 RAB11FIP3 MPDU1 SNHG31 C12orf56 ZFYVE1 RNF157-AS1 TMEM144 RPL4P5 AL139230.1 ENSG00000243300 ENSG00000267740 SOAT1 DOCK7 WARS1 RSU1 MPI FBXO24 RN7SL473P
RARS2 SLC4A11 ENSG00000272146 PCOLCE ENSG00000260914 MLLT1 ILK FBXO5 C14orf132 SOX13 ZNF830 CORO7 RPL21P37 ENSG00000256591 CLHC1 IMPDH1 GLB1L2 TMEM161B-DT ENSG00000228340 PRPF39-DT PLA2G2A PLEKHN1 MYH14 H3P41 ATL3
BOP1 SIPA1 NFKBIZ SMN2 SF3B1 SLC35G1 FAUP4 NAGPA MIR3124 MTERF3 GDAP1 SGSM1 RNVU1-15 RBM17 LOC124906712 LETMD1 ENSG00000222448 HEPACAM2 ELL2 AC130324.1 RPS8 BNC1 RHOBTB1 LYSET CXCL16
AC007405.2 KRT10 MED11 TRAV41 RNA5SP36 PFKFB2 ARL6IP1 ZNF407 HSD11B1-AS1 CD27-AS1 PTP4A2 LOC105374971 DENND4A SNORA71D AP003419.2 GMPS ENSG00000224897 LINC02361 MIA2 C12orf42 POMC PROCR NUP210L XRCC3 GUK1
